Cavernous hemangioma
Homo sapiens, Enrichr library Jensen DISEASES

Set type: genes associated with a disease
Resource: http://diseases.jensenlab.org/

Genes (10):
CCM2, CD2AP, CD34, CR1L, HBA1, KRIT1, MRI1, PDCD10, PYM1, SNRPB
